# Lysosphingolipid and LPA receptors

Organism: Rattus norvegicus
Source: Reactome, Enrichment Map gene sets
Note: members projected from human orthologs

Genes (14):
- Lpar1 (lysophosphatidic acid receptor 1)
- Lpar2 (lysophosphatidic acid receptor 2)
- Lpar3 (lysophosphatidic acid receptor 3)
- Lpar5 (lysophosphatidic acid receptor 5)
- Plppr1 (phospholipid phosphatase related 1)
- Plppr2 (phospholipid phosphatase related 2)
- Plppr3 (phospholipid phosphatase related 3)
- Plppr4 (phospholipid phosphatase related 4)
- Plppr5 (phospholipid phosphatase related 5)
- S1pr1 (sphingosine-1-phosphate receptor 1)
- S1pr2 (sphingosine-1-phosphate receptor 2)
- S1pr3 (sphingosine-1-phosphate receptor 3)
- S1pr4 (sphingosine-1-phosphate receptor 4)
- S1pr5 (sphingosine-1-phosphate receptor 5)

Identifier: 10185507
